ARID3A (AT-rich interaction domain 3A) (part 2 of 2)
Homo sapiens, GTRD 20.06

Method: at least one ChIP-seq meta-cluster of the factor in the promoter, -1000 to +100 bp from the transcription start site

Bound genes, continued:
PLEKHO1, H2AC4, TBC1D19, BFSP2, AF213884.3, XNDC1N, HIRA, DMAP1, PSMB7, FAM174C, ENSG00000228144, AC233992.3, TF, ENSG00000258446, B4GALT6, RN7SKP141, RPS7, CAPN1-AS1, ENDOD1, SAMD11, ENSG00000254450, TAPT1-AS1, KMO, SFXN5, WDR25,
SCG5, ENSG00000258311, AC084864.1, TUT7, SPHK1, STOML1, AL391863.2, HDIP1, PDCD6, COMMD10, METAP1D, ABCA4, MIR17HG, HTT-AS, MYO5B, STARD4, KDM8, ENSG00000260213, MIR4645, ANKRD36B, C15orf61, ENSG00000233203, RAB27A, TMEM263, TRAK2,
ARID1A, ZKSCAN1, RAPGEF2, AL121845.4, CFAP96, C1orf53, PSMF1, CDON, OASL, ZFAND4, ENSG00000231170, ATF1, ENSG00000269038, IFT140, RNU5E-4P, CCDC97, DIAPH1, BANP, S1PR5, AC016831.1, SACK1D, TLE4, DPYSL2, RPL13AP21, COG3,
ENSG00000256500, ZNF430, SH3YL1, NUDT18, PRPF40A, DHRS7B, C9orf40, RITA1, SHANK2, LNPEP, RESF1, NXPE3, CCNI, ALG1L1P, CDC42EP3, TIRAP, ENSG00000259003, MRPS31, ATXN2, JMJD4, ENSG00000246889, ENSG00000236643, OST4, PCK1, MRPL16,
KDELR2, H2AC21, POLR1HASP, AC020558.1, CCNDBP1, FBXO16, DHRS7, M6PR, ENSG00000258186, PDE4DIPP6, ATF4, PCDHGA12, STRBP, LAMP1, PEX6, INTS6, ATMIN, TRIM24, FRG1HP, KLHL21, ENSG00000272933, MAP2, CCDC13-AS1, SF1, ZNF827,
GLT8D2, TJP3, SPRY2, HIVEP1, STAT3, VTRNA1-1, ECI1, ENSG00000281741, MIR7845, TRIO, THEM4, EPM2A, ENSG00000215878, AP002358.1, ZNF775, NSD1, TBC1D1, C2orf42, ANO6, AC005288.1, BCL2A1, ELF1, PTPMT1, CUL2, LIMD1,
BAIAP2L1, ZWILCH, ENSG00000269921, ST3GAL6, NOSIP, LOXL4, AGPAT2, TIA1, A2M, ZNF540, BBS2, SGK2, SNTB2, ENSG00000264630, RPL5P11, MGAT5B, TERF2, ENSG00000260565, PPIB, UQCC3, CEP55, YY1, ENSG00000261349, RAB33B, RNU5E-6P,
BABAM2, COPS2, BOLA1, ZSWIM7, RNA5S6, ENSG00000255254, BCAR3, PRDM10-DT, DLGAP4, INO80B-WBP1, ENSG00000237620, AASDHPPT, LINC00881, SLC12A6, ENSG00000171570, ALAS1, ENSG00000260828, AAK1, NR4A1, ENSG00000188002, PLEKHM3, ENSG00000218363, IKZF2, TACSTD2, CHEK2,
CYB561, FAM228B, PFN1, LUCAT1, TPM4, RHOD, ZNF19, TMEM150B, SNRNP70, PRMT5-DT, CAT, PARD6B, AL359397.1, TZMP1, HOXA6, ZMYM2, ENSG00000272384, RAB24, PCYOX1L, KIAA1217, IBA57-DT, ENSG00000271714, COA8, H2BC13, DHX9,
MRPL39, AP3S1, ZFAND6, ARL2BP, COLGALT2, WDR44, ANO8, VSIG1, EPS15, OGFOD2, SLC2A5, SNAI1, IKZF4, GP2, SIAH1, PHLPP1, RNF169, AC015853.1, TNFSF4, SRSF5, AFG3L2, USP24, MARCKS, ETNK1-DT, BLOC1S5,
RTN4, NEMP2-DT, UPF3A, BIRC3, AC010976.1, AC079414.3, ENSG00000259953, MBTPS2, CARD19, PPIG, YIF1A, NQO2-AS1, NEPRO-AS1, YPEL1, SPEN-AS1, ZNF585B, OTUD7B, KIAA1958, SNORC, ENSG00000275033, IFT46, SNORD13, TXN, ENSG00000234521, RN7SL521P,
MEIS2, NR1I2, ENSG00000280326, AC010997.3, CCL3-AS1, ENTPD5, ARID1B, SPATA1, PIK3CA, PRELID1, AL031665.2, CPSF4, HDAC9, AL360012.1, KANSL1-AS1, AP001180.2, TRIAP1, B4GALT7, ZNF721, COXFA4, FBXO10, ARHGEF1, SIN3A, STXBP5, USP27X,
TMPPE, CAPNS1, MALAT1, RTEL1, LINC02288, IDH1, WEE2-AS1, SCAP, DYNC2I1, CCNE2, ATP2C1, ZBTB18, ANKRD52, AL031123.2, ELF2, SKP1, PCBD2, ACBD4, HSP90AB2P, NUP205, ZDHHC18, ENSG00000176654, AC024267.6, KDM3A, GPR37,
CREBL2, HTATSF1, LINC01635, RNU6-563P, AHR, EFCAB14, ARAP2, ZNF764, ENGASE, ENSG00000257135, SULT2A1, UBE2B, ZBTB17, OGT, NEDD4, MRPL44, MIS12, ARIH1, TOB2, ZHX2, MIR638, ENSG00000248587, TRMT112P2, CCNG2, ENSG00000215483,
SHPK, LOC105369167, ATAD2, ENSG00000272888, HECW2, ESS2, USP48, ZNF670, AL133551.1, CPB2, NIN, PSMD3, MIRLET7I, EFCAB13, SLC7A5P1, GSTA4, ANO10, HSDL1, USP54, RBPJ, ERLIN1, ATP7B, STAP1, TSEN54, LINC01558,
MAP3K9, GUK1, INO80C, RGS19, BKGD, ENSG00000281162, EML2, NXN, ARHGEF37, ZFP64, TRPC4AP, ARID3A, ENSG00000248717, PTGDR2, UGT2B4, POLG, ENSG00000259579, ENSG00000262304, TMEM44, FOXO3, KSR1, ATF6-DT, GARIN5A, STT3B, LOC375196,
ABCA5, ARHGAP31-AS1, MAP3K21, PNPLA6, GAS7, LOC127814295, ENSG00000223745, RNU6-1025P, HILPDA, TMBIM6, DR1, COIL, SLCO4A1, USP43, TLR1, TBX2, MYBPC1, GNAI2, RPS8, TMOD1, ENHO, DUSP5, ENSG00000258620, EXTL3-AS1, RIMS2,
SEC13, UAP1, FBXO42, TMEM18-DT, LINC02028, USP53, GGA3, HSPA4L, ZNF589, CSTB, NRP1, LSG1, ENSG00000215110, ZNF251, CWC27, UBE2O, TPRN, PMM1, RAB3IP, LOC105373496, RIGI, ZC3H7A, ENSG00000248092, XKR9, SRARP,
AGK, LETM2, C11orf68, FAUP4, SPATA2L, BRD9, TM4SF1, IL6ST, RPL35A, ARFGEF1, FBXO34-AS1, AC010205.1, ZC3H12C, LINC03100, BUD31, LINC01962, ENSG00000230731, APOA2, EIF4A2, ZNF425, TENT4A, PBX4, LZTFL1, SACM1L, SNRPC,
ABHD5, CPNE8, PCGF5, AL392046.1, PRKCH, SETBP1-DT, PXK, LOC100505942, HACE1, TXN2, AL034349.1, ACSF3, MTHFD1L, TANGO2, EIF2AK4, KIAA1143, MIR186, SNHG7, STAT1, ENO1-AS1, ENSG00000272205, EFCAB5, ADGRG1, TCF7L2, RPS3A,
FBRS, MAGIX, AC103591.3, AC015802.5, CLIP1, NPC1L1, LINC01293, FBXO31, TCF3, AC019197.1, FGG, SRRD, SHARPIN, AC009127.1, ENSG00000249262, LUC7L, TMED7-TICAM2, TBCD, ENSG00000267858, PKHD1, HIBCH, DST, RNU7-27P, RNVU1-3, PDAP1,
PROSER2, CTCF, AUTS2, RELT, REXO1, PRPF6, PDXP-DT, LBR, FRMD6-AS1, DRAM1, PHF20L1, CHMP4B, ACSL3, ENSG00000250562, ZCCHC14, PARP15, HGS, MIR1208, PDP2, RGR, CDKN2C, AC005921.2, KDM6A, ENSG00000272916, ANKRD36,
WASHC2FP, REV1, LILRB1, HDAC5, DCUN1D2, ARHGAP44, ENSG00000279369, RRP15, CENPS-CORT, AC116036.2, GOLGA3, STEEP1, BRD10, ENSG00000267282, AANAT, SLC1A5, KAT6A, KMT2C, PRKAG2, EFL1, PDE6D, BEND6, ENSG00000279775, ZNF778, LTAP1,
STK33, YPEL2, LCMT1, NDUFV1, MAST2, SLC16A5, UBALD2, PUS10, PPP3CC, RBM17, SLC75A1, ENSG00000259372, SNORD12C, ENSG00000178636, ITGB4, KIF15, DIPK1A, FLNB, ENSG00000232504, RBM28, AL355300.1, EIF1B, ENSG00000224063, ENSG00000280050, UBA1,
LSM5, LMAN2, ASPSCR1, MIR5195, SLC2A13, ZNF503-AS2, AC022509.4, TOP1MT, SEC14L1, KLHL2, ACKR2, PRMT5, MLF1-DT, ENSG00000245958, COPS7B, SMG8, ZC3HC1, AC104564.4, OTULIN-DT, ENSG00000260493, HIPK1, KLRG1, B3GAT3, AL136301.1, NR2F1,
ZBTB38, FAM171A2, NBEAL2, CDK5RAP3, NXPH3, ZNF740, STK10, SCCPDH, CBX6, ENSG00000249378, LINC02363, AC104794.2, TGFBR3, RSBN1L, RABEP1, KCNS2, MIR3662, NDUFV1-DT, ENSG00000225297, ENSG00000248925, U2SURP, FGD4, NPW, RPL4, SLCO2B1,
PLCG1, PRDM4, FBXO34, GTF3C3, SIDT1, AC023906.3, SNRPA1-DT, RIOK2, CHAMP1, PGAM5, BBC3, TYMP, OR7E14P, ENSG00000253133, ZC3H12A, USP27X-DT, UGT2A3, E2F5, TRIB3, LINC01275, NMRK1, POU2F1, RNASEH2B, RN7SKP127, OSTF1,
GADD45B, MGAT5, ING1, KIF1B, SPAG4, ARMH1, ENSG00000272741, NOC4L, CENPT, RNU7-1, KANSL1, VWA7, CACYBP, MALT1, ANKRD13B, IFT38, SYAP1, ENSG00000224505, LINC01258, FBXL20, AC009570.1, ENSG00000262879, CHD1L, SYNE1, VEGFA,
ENSG00000256950, HIVEP3, CALD1, MCAM, ENSG00000250678, COL4A3, TMEM170B, ANGPTL8, INTS1, ACE2-DT, ATG4C, NDST1, AP3M2, SYNCRIP, ATP6V0A1, ENSG00000175170, PPP1CB, DHCR24, SNX3, ENSG00000215790, KLLN, SNHG20, SET, SLC4A1AP, ANKS3,
NUB1, GGPS1, ENSG00000254635, AL136131.3, RPS19, EME2, KLHL17, PIGM, AF111167.1, ENPP3, TRAJ49, PNN, ALB, SNX12, ENSG00000254638, RNASEK-C17orf49, ENSG00000273269, AC242426.3, AL163953.1, LDAH, MDH1, NLRC4, RPH3AL, TGFBR2, ARMH3,
UGT2B7, AC006581.1, FRMD6, IRF3, MIDEAS-AS1, ITGA7, LOC124902108, PARK7, MIR4453HG, SGK1, DUSP6, SYT7, RNF19B, ATF6, FBXL3, CDK17, LDLRAD4, POFUT1, AC022511.1, CARM1, AC008280.3, TERF1, C2orf72, TRIM29, ENSG00000215067,
ERBIN, ARHGEF12, MORC2, SERPINA6, AC008572.1, LY9, THAP4, ENSG00000267228, WDFY4, ASNSD1, HLCS, GSPT1, ENSG00000187534, GINS4, COMTD1, KCTD5, ITPR3, ENSG00000273184, RPL36, PIK3CA-DT, RPL31P24, NEK2, ADH6, IBA57, STARD10,
FOS, EVA1A-AS, MICAL3, PTPRM, DNAJC11, AL355076.2, ENSG00000228043, AC007950.2, GNPNAT1, MZT2A, ANXA4, ENSG00000277465, SF3A3, ACAD11, B4GALT5, CHMP6, SPATA20, SLC45A4, VPS53, DNMT3B, NAIF1, WDR1, ENSG00000224579, ATXN7L3B, SLC11A2,
PMCH, NETO2, ENSG00000273154, GRWD1, M1AP, ZCCHC4, PPARGC1B, DNAJC2, RN7SL525P, FAM53B, SMARCD2, CNKSR3, PIGB, LINC01549, RBM25, COG2, ENSG00000218617, INPP5F, THG1L, PIP4K2C, PTCD1, NPPA-AS1, RTEL1-TNFRSF6B, SNAP47, SMPD4BP,
DYNC1LI2, ENSG00000255236, ZNF770, MOAP1, SEMA6A, ING5, PHKB, SLK, ZFX-AS1, ENSG00000186184, DNAJB11, VARS2, PDXK, NMNAT1, AKR1C3, UBE2E3, ENSG00000250330, NDUFV2, CORO6, TBL1X, PROS1, LPGAT1-AS1, GPRC5C, AL137802.2, GEMIN8,
TARS3, ABHD6, DTNB, PRKAB1, PCNX4, RTN4R, SS18L1, SCIMP, MRPS7, TMEM185B, SHB, METTL5, GBA2, SERPINC1, RNVU1-26, SFT2D3, AC044849.1, MBD3L1, ENSG00000260657, ENSG00000261029, ENSG00000283321, ENSG00000227014, CSNK1E, PAQR3, PANK1,
CCDC127, RNU4ATAC, GCC2-AS1, ABCB4, LINC01409, AL031848.2, FN1, EP400, NFKBIZ, CIAO3, PSMA7, CHN1, TMED9, MIR5091, AC063962.1, CLTA, IQCH-AS1, SEC24B-AS1, TRIM8, DNAJC16, LOC100130612, PCBP1-AS1, GPCPD1, ESYT2, KHK,
NTAN1, KLF2-DT, GJB1, JUNB, MDM2, H4C4, AL161937.1, PI4KA, ENSG00000272438, HPCAL1, TTC14, C19orf48P, LINC02984, SSUH2, LIPT2, ENSG00000260285, WIZ, TUBA1B, P2RX5, NOC2L, IGHMBP2, TMEM131, DYRK2, MSH3, ENSG00000159216,
GATC, DVL1, INO80, SRRM3, PIGG, CTDSP1, ARFGEF2, CDR2-DT, DVL3, DISC1, AC009961.1, CT75, ENSG00000225880, EIF3F, CCL16, MIR3188, ZPBP2, AFF1, PDS5A, UBIAD1, CSK, RASSF4, VRK1, PMS2CL, ACTR3B,
ENSG00000279306, LONP2, ENSG00000236751, ENSG00000277830, HMGN2, OGFOD3, HMGN1, ENSG00000163602, SYNE2, SNX22, NBR1, AC078962.3, FAM234A, TOP6BL, NME1, AC100830.2, LOC730668, LMF2, MAPK1, EXOSC8, CDV3, MCFD2, RPS27L, AP003306.1, KDM4B,
GFI1B, MEAF6, KIF27, NBEA, HMGXB3, RPUSD2, BASP1-AS1, MAP7D1, C8B, ENSG00000213946, AC006460.1, OPN3, DLC1, LNCATV, SGTB, PIEZO1, AC007991.2, LBHD1, RNASEK, DISP3, DIDO1, SIGMAR1, HNRNPF, GLTPD2, ZBTB1,
SEPTIN11, MASP1, LOC124904642, DHX30, ENSG00000269800, CLDN14, TOR2A, CELF5, USP10, THAP5, NREP, ACSM2B, LINC00869, POFUT3, PLEKHA5, LINC00562, ENSG00000260007, RBFA, ENSG00000259685, FBXL14, BTRC, ABCB9, INTS8, COL4A6, YRDC,
TRAV36DV7, ARID5A, RNF187, JAK2, AC104534.1, TMEM248, C8orf82, MARK4, NACA4P, GNB1-DT, RGS20, PPP6R3, ENSG00000230438, ADK, CERS4, LSM11, ZFAT, OSGIN2, FRG1, STX16, SNORD3J, SUDS3, INPP4A, SEH1L, ENSG00000279799,
AC004069.1, C19orf12, ENSG00000279221, TRIM69, PLAGL2, EIF4G3, AMIGO1, PTMS, CPLX2, GHET1, MLLT10, SLC1A4, POM121C, AP3M1, KARS1P1, PTDSS2, LRP6, C4orf36, LINC02105, MIR4437, ZNF236, LOC100506235, STIM1-AS1, CYP4F12, GNAL,
SPEN, ADCK5, RNU6-433P, MKNK2, CCL3, TMEM62, RPL6, LIN7B, MED13, ZMAT1, ENSG00000220204, CYP7A1, TMOD3, RPRD1B, MAP2K5-DT, HERPUD2-AS1, AC007834.1, DPAGT1, VIM-AS1, KCNQ5, ENSG00000278013, ING2, RABGGTA, SYBU, FKBP14,
ENSG00000271888, ENO3, MORC3, FASN, TECR, KTN1-AS1, SORBS2, HSD17B6, UBE2V1, TXNL4A, LUC7L2, LINC01124, MILIP, SLC39A13, MIR4665, NECAB3, ENSG00000133961, SLC22A9, TNFRSF8, RNY1, OSTM1, SEPTIN1, PTPN22, VIRMA, CSAD,
VAMP2, RHOF, TRAPPC4, ENSG00000004866, SIN3B, DHX16, EFNA1, LOC124904890, CHD9, ENSG00000270866, ZNF503, FRMPD1, POLR2B, CAPN1, TOMM22, BBOF1, NBPF14, ENSG00000229862, RNF215, TMEM232, SNORD1C, MYH10, ABCD3, COMMD3, CHD7,
PURB, SLC7A6, RFC1, CCNB1IP1, EPN2-AS1, CUL1, LINC02227, TMEM127, GRAMD2B, NSMCE2, SOD2, METTL25, MLLT1, SULT6B1, PDPR2P, ENSG00000259424, SERPINA7, TPD52, CCDC142, HUS1, CSNK1A1, SNCAIP-AS3, RHOB, SCAT8, SLC25A25,
TSR3, CCDC138, SMKR1, TIGD2, NCAPH2, ENSG00000260927, ZCCHC7, IFI16, ALDH7A1, OAZ1, COQ8B, HS1BP3-IT1, ARNT, SNORD43, ZNF713, ENSG00000228485, IGF2R, OSBPL10, ALKBH3, DDX11L10, USP9X, AC073957.1, VNN3P, SLC34A1, PXMP2,
MED7, AC092720.1, F2RL3, FBXO17, MANSC1, ENSG00000111850, H3-3B, ZNF789, SCAF4, MIR7973-2, ENSG00000273345, CHST15, UNC79, POMZP3, ZBTB44, COQ7, FKBP3, ENSG00000259251, SUOX, TCTN2, OPTN, CAB39, AC064801.1, FRA10AC1, ELP1,
HAUS3, ADH4, AC099518.6, ZDHHC23, FLYWCH1, LOC105371062, TRMT44, ATIC, RXRB, WASHC2C, LOC124904154, NR1H3, MS4A1, ITIH2, OVGP1, LRRK1, AP000936.1, NDUFS7, PPP6R1, DAZAP2, TMCO6, ENSG00000255568, ENSG00000267360, PLOD2, LYRM1,
SLC39A3, SH2B3, ENSG00000229582, EIF2AK1, SNX30-DT, DBF4, CCDC106, ZNF418, SEPTIN8, TMEM259, FGL1, GNA13, ENSG00000257327, HMGN4, SLC7A5, RPS16, LOC124903567, AC068675.1, HLF, KPNA3, ENSG00000267314, RNU6-2, JMY, LINC00261, MKNK1,
SUPT7L, NCOA2, AC004156.1, ENTPD3-AS1, SLC44A1, MAP3K8, ZNF574, TET3, LAPTM4B, RTTN, ANAPC13, LINC01775, ROCK2, ABCA17P, ENSG00000253618, ALDH3A2, MTHFD2L, PTPRU, PABPC4, AC112219.2, RRAS2, ZNF608, SDHAF4, DNASE1, ITGA11,
PITPNC1, LITATS1, TMEM192, ENSG00000267340, ZDHHC7, UBE2F-SCLY, FLOT2, RFFL, RNU6-351P, SDHA, PSMG2, LURAP1L-AS1, CGRRF1, BCL2L1, ZFP36, MKLN1-AS, LOC124906194, SLC18B1, SRSF8, DNAAF1, C1orf105, TIMM10, SPOPL, SLCO4A1-AS1, NDUFA10,
UFD1-AS1, POLR2J4, TIPARP, LOC100128362, KIF2A, LEAP2, MYO10, AGBL5, COL19A1, LOC124900476, CASC3, HNRNPDL, SIPA1L3, BIRC2, CPEB2, REEP6, ATL2, SEC24A, RASIP1, SQSTM1, ENSG00000225885, CLCN3, DNM2, RBFOX2, ABCA3,
LOC100652967, NIF3L1, AP003128.1, GPAA1, ARL16, RANBP2, LINC01547, KDM5C, EBP, LIMD2, ASH1L, HEXIM1, ADIPOR2, GTF2E2, GNPTAB, STK17A, DAGLA, ENSG00000228274, AC068888.2, ENSG00000249673, METTL15, SEC24B, H4C11, RSAD1, SNRK,
THSD4, SMIM36, COX20, DCLRE1B, FBXL13, PHF14, XTBD1, SNX30, CHP1, RCL1, TMC7, ENSG00000272146, KDM5D, CHN2, TRIB1, MDC1, SMG1P1, ENSG00000150526, TIGD5, NR6A1, WDFY1, TIMM29, TRAF3, GALNT12, C17orf75,
AC123595.2, ZFAND3, KIF3B, AAAS, PIP5K1B, PIERCE2, PRAG1, TSN, LINC02366, RNU5E-1, CCDC144CP, SLC25A39, WDR82, CDYL-AS1, ACAT2, KAT6B, CLEC2D, ZNF598, SAAL1, GCNT1, ARHGEF33, ENSG00000197099, INO80D, AC007881.3, CHPT1,
AC074286.1, SH3GL1, HAVCR1, C22orf39, LINC00886, PDCD2, SNHG5, ENSG00000255513, LDLR, RNF220, DHRS12, ENSG00000226580, TNFRSF10B, LINC01562, ENSG00000221514, AC134772.1, UBE2F, L3MBTL1, ORMDL1, ACP2, ENSG00000267740, NAGK, EIF3M, MRPL1, ENSG00000258017,
RCAN1, ANKRD55-AS1, MTRF1, ALG10, PDK1, USP6NL, F11, SNORD46, HRG, EPN2, AL442067.1, MEF2C, AMACR, GTF2IP12, TNFRSF17, LOC100996660, MEMO1, KLB, MATCAP2, INCA1, ENSG00000273734, UBA5, CRIPTO, RNU6-588P, SYVN1,
ARSG, HS1BP3, IL6ST-DT, CHLSN, XRCC2, ENSG00000227383, ENSG00000230185, ZDHHC21, DDX51, U91324.1, CHML, UBE2K, AC022784.6, RPA3, FBXW8, LINC01095, MTMR12, GBA1, SLC41A1, PCM1, ATP2A2, GTF2H4, LINC02642, DPY19L3-DT, SEPTIN7P1,
ARID5B, PPRC1, C3orf86P, DNPH1, ZNF236-DT, NHEJ1, CKMT2-AS1, MRPL46, RNU6-107P, TRIM28, VPS9D1, TTC12-DT, NLE1, AC126763.1, GCFC2, NPLOC4, CAPS2, RPS4XP16, ZYG11B, PNKD, ADO, EME1, ZC3H6, ZNF217, FOXN3,
HAUS7, COX19, PSMD1, PFKFB3, ENSG00000279243, ARSB, C19orf47, DAZAP1, FRS2, SMLR1, MYO5C, BMP8A, SSH3, GNAZ, DYNLT2B, ENSG00000203321, ZNG1E, FAM120B, ZNF26, ZNF800, GCHFR, ATP2B4, ACAP3, ZFP69B, CES1,
CD320, MDM4, TMBIM4, ENSG00000225650, TRIP12, SLC20A2, CWF19L1, LOC124900322, RAB11A, RSRC1, ING2-DT, LOC101928844, GRSF1, ENSG00000228327, TRIP11, ENSG00000247844, FILIP1L, ZBED4, LMBR1, CEP120, TLK1, NBPF26, SNRNP35, LOC124904411, PRELID3A,
CLIC1, PRRG2, TH2LCRR, HCG18, FZD3, ENSG00000224366, AC145285.3, LGR4, TMEM212, RNVU1-28, YLPM1, NKAPP1, CCDC9, TLN2, RPS15AP29, AL139120.1, UGT2B10, ENSG00000262801, LRIG1, SLC38A11, C4BPA, UIMC1, NR3C1, JMJD8, EIF2D,
TAF10, MYDGF, EIF3G, AC083880.1, HYLS1, DNAAF8, ENSG00000237753, LCMT1-AS1, RGPD8, CRACR2B, DNAJC1, CCDC112, MCHR1, PGLS-DT, PDS5B, NOTUM, CACNA1A, CCDC12, TAF1, KIF16B, CHTF8, NEMP2, SPG21, RHBDF2, HP,
ROGDI, VWA8-AS1, DENND10, NCAPG2, ENSG00000167807, ATRX, SRI, TTC7A, TMEM255A, CDK5RAP1, SNX18, NPHP3, HDGF, RNF126, RN7SL346P, ENSG00000282827, ENSG00000233255, TREX2, LPAR6, RAB22A, RGP1, FGA, SLBP, AC006974.1, ST3GAL3,
EMC1, HS6ST1, KEAP1, ENSG00000256632, TXNDC5, NFATC1, MRPS5, DDX11L2, ENSG00000237655, KDSR, AC004832.4, ZBTB10, DCPH1, AC025283.2, MGAT4B, NELFCD, SH2D4A, PPIP5K2, GABARAPL1, LZIC, CTPS1, LOC105370777, APC, ENSG00000230612, NFE2L1-DT,
COX7A2L, GRK5, ZBTB25, FAM13A, ENSG00000259522, YPEL5, CCNI2, PTCH1, MTF2, ECPAS, ENSG00000224093, STIM1, MAP4K3-DT, AC108134.2, ST7-OT4, FUT5, ENSG00000233396, ENSG00000232065, PIKFYVE, INSR, DEDD, LRP12, EDEM1, DGUOK, RYK,
ENSG00000280057, FARP2, CCDC174, U2AF2, OSBPL7, MIR548AW, ABCA6, CERS2, TSNARE1
